Organism: Homo sapiens
Source: Harmonizome dataset DisGeNET Gene-Disease Associations
Set type: disease
Association: gene-disease associations curated from genetic association studies
Measurement: genetic association by data aggregation from genome-wide association and other genetic association studies

Genes (10):
- WNT4 (Wnt family member 4)
- HLA-DRB1 (major histocompatibility complex, class II, DR beta 1)
- SEMA3E (semaphorin 3E)
- NR5A1 (nuclear receptor subfamily 5 group A member 1)
- BTNL2 (butyrophilin like 2)
- ANTXR2 (ANTXR cell adhesion molecule 2)
- POLR1C (RNA polymerase I and III subunit C)
- POLR1D (RNA polymerase I and III subunit D)
- TCOF1 (treacle ribosome biogenesis factor 1)
- CHD7 (chromodomain helicase DNA binding protein 7)

Set: Abnormality Of The Adrenal Glands
Abnormality of the adrenal glands, i.e., of the endocrine glands located at the top of the kindneys. (Human Phenotype Ontology, HP_0000834)
Link: https://www.disgenet.org/browser/0/1/0/C4021794
